# PMC6547541-13059 2019 1713 MOESM2 ESM.xlsx-Betw DN-Unnamed 52

Organism: Homo sapiens
Source: Enrichr library Rummagene signatures
Set type: gene sets mined from supplementary tables of open-access papers
Resource: https://rummagene.com/

Labelled down (89):
HCFC1, HNRNPR, HSF1, HSPA8, IGF2, IRF7, ITGB6, LDHA, LEPR, LMO4, MCM3, MGP, MMP11, MNDA, MNT, MUC1, MYD88, MYO1C, NFKB2, NPNT, NR1H2, NR1H4, NR5A2, NSD3, NUCLEOLIN,
NUP85, PARP10, PIM1, PINK1, PKHD1, POLD1, POLD4, POLDIP3, POLR2H, PRDM16, PRKAR1A, PRKRA, PRRX1, PSMB10, PSMD3, PTRH2, PYHIN1, RAB11B, RAB27A, RAB6A, RAB6C, RAB6D, RBM14, RBM14-RBM4, RBM15B,
RBM39, RELA, RHOG, RNF40, RTF1, RUNX1, S1PR3, SAFB, SCRT2, SEPHS2, SKP1, SLC9A1, SMAD6, SMARCA4, SMARCB1, SMARCC1, SMARCD1, SMO, SNCA, SPPL3, SUPT4H1, TADA3, TAF6, TCIRG1, TNIP1,
TP53INP2, TRADD, TRAF7, TRIM25, TRIM32, TRPV4, TUBB4A, TXNL1, VPS72, WWC1, YAP1, ZC3H12A, ZNF207, ZP1

Study: PMC6547541
